Klf12 (Kruppel-like transcription factor 12)
Mus musculus, DoRothEA, low-confidence levels D and E

Confidence scale: A (highest, curated) to E (lowest, predicted from motifs or co-expression)

Confidence E, negative mode of regulation (1057):
Per1, Slc39a3, Spin4, Myocd, Coro1c, Mdga2, Syt11, Tlcd2, Psmf1, Aff1, Prkg1, Nrgn, Tlk1, Efcab11, Rps6ka6, Impa2, Ces1d, Madd, Bbs7, Pusl1, Cep112, Sstr5, Arhgef9, Gli2, Fam168a,
B4galnt4, Senp7, Kitl, Rpl12, Arb2a, Plxnc1, Angpt1, Kidins220, Stx5a, Dhx35, Slc8a1, Cyp2u1, Tspan2, Eml2, Eci2, Tesk2, Tet1, Pitrm1, Hacl2, Plin3, Kank2, Cdkn1c, Iqsec3, Syne1, Dusp19,
Gpr161, Tnfsf12, Mageb18, Rgs12, Pard3b, Sp4, Exoc6b, Lrch3, Ulk2, Map2k7, Adgrl3, Rnf126, Pcm1, Rasgrp2, Ltk, Ttll7, Tdp1, Imp3, Pld6, Hdx, Mindy2, Pdlim7, Dnm3, Asph, Tdrd7,
Prkcq, Sigirr, Gnb2, Ust, Lix1l, Sos1, Sdha, Clic4, Mbd5, Adamts6, Adcy9, Fpgs, Lypla1, Rbp7, Adra2c, Kcnn3, Wipf1, Zfp827, Prxl2b, Mcf2l, Arhgef25, Slc35e2, Cped1, Trpc1, Kncn,
Fbxl7, Prdm1, Rnf138, Palm, Phc3, Cactin, Hes2, Cand2, Akap11, Zfp28, Tnfsf9, Inpp4a, Tnks, Sgtb, Foxc1, Mef2c, Gls, Dph1, Trap1, Lrrc8e, Clasp1, Atp8b3, Idua, Ltbp4, Sptbn1,
Thoc6, Peak1, Cirbp, Fbxo2, Kif13a, Gucy1a1, Gpr155, Myom1, BC034090, Dpagt1, Cd81, Fnbp1, Ndufaf3, Mthfsl, Hook3, Gucy1b1, Tub, Brpf1, Plcb1, Nfia, Hmgcll1, Mak, Trip10, Mybl1, Clasp2,
Psmg1, Smarcd1, Ryr2, Prl, Tfap2a, Iffo2, Polr2d, Dzip1, Azin1, Camta2, Glt8d2, Spire1, Polr2l, Dyrk2, Serpini1, Bmpr1a, Rasal2, Bmpr1b, Ppp1r12a, Prkaa2, Add1, Arvcf, Efna2, Ezr, Chlsn,
Insr, Tmem47, Pmm1, Mtcl2, Rock2, Ca5b, Rgl3, Gpc2, Cdk6, Ldlr, Elp5, Mef2b, Nxpe3, Akt3, Ncoa2, Hibadh, Hspa12b, Fdx2, Fstl3, Rcvrn, Coro7, Inpp4b, Pam, Tmem170b, Rab40c,
Chn1, Dennd1b, Nlrp1b, H2az2, Dzip3, Kcnip2, Cldn3, Camta1, Selenoo, Lrrk2, Calhm5, Dnase1l1, Snx29, Polr2a, Espn, Nnt, Zeb2, Dkk3, Xpnpep1, Fzd3, Bicdl1, Ctdspl, Gucy1a2, Gprasp1, Dvl1,
Rbl1, Cald1, Tut4, Dnah17, Gna11, Mrpl23, Ccdc167, Klrg2, Eepd1, Ttll3, Myh10, Hoxb3, Xpc, Hltf, Rnf34, Tcf7l1, Gas2, Frk, Sox8, Ppfibp2, Zfy2, Nectin3, Lnp1, Usp43, Triqk,
Iqsec1, Il17rd, Cds2, Slc12a7, Fzd1, Acat1, Cpz, Txndc5, Sspn, Echdc3, Ppp1r15a, Ppp2r3d, Atrn, Gpsm1, Denr, Syn2, Prelid2, Kif1b, Tmem131l, Fhip1b, Snapc2, Gmcl1, Fyco1, Myo1c, Nucb1,
Gpsm3, Ppp2r2b, Kpna4, Lyar, Ift140, Saxo6, Septin7, Tcf3, Wdr90, Nfasc, Tdrp, Eef2kmt, Gramd4, Pgm5, Tesmin, Crmp1, Nbea, Lrch1, Meiob, Dyrk4, Scamp4, Acrbp, Gas7, Oaz1, Tppp3,
Col14a1, Mllt3, Ces1c, Eps8l2, Mtmr12, Mageb2, Dcbld2, Mageb3, Smarca4, Vps41, Furin, Pcna, Eda, Pip5k1c, Usp28, Nhsl2, Nav3, Myo15a, Stx7, Gcnt4, Stag3, Rbl2, Zmynd12, Ric8a, Mprip,
Eif3j2, Kctd7, Armcx1, Ppan, Lrrc24, Kctd12, Swi5, Atp6v0c, Ppp2r2a, Maob, Poglut3, Cep170, Epha3, Ankrd33b, Zglp1, Nav2, Ctdnep1, Fto, Esrrg, Dexi, BC005624, Samd9l, Adss, Fsd1l, Phf20,
Macrod2, Herc1, Aplp2, Ppm1g, Mafk, Dmc1, Cpq, 1700016H13Rik, Arpc5l, Fcho1, Timm50, Irf3, Scn3a, Cluh, Cend1, Phf19, Riox1, Zfp42, Ces1g, Mospd3, Paqr4, Atad3a, Sox12, Evi5l, Mical3,
Filip1l, Kcnma1, Akap6, Nfib, Mob3a, Baiap2l2, Bicd1, Sh3bp2, Ncoa3, Fbxl8, Rsbn1l, Rbck1, Hmcn1, Tpm1, Pip4p2, Cnot8, Ankrd24, Ralb, Efhb, Klf16, Tmem86b, Bhlhb9, Ctdsp2, Sobp, Lrrc7,
Mad2l2, Col4a5, Mtif3, Nol7, Pcgf5, Abi2, Diras1, Alg11, Tshz3, Zap70, Ascc1, Csnk1g2, Cdc34, Tnrc6b, Snx11, Tmem35a, Zyg11b, Fchsd2, Slc2a4, Mtmr14, Cnga4, Tacc3, Klrg1, Ddah2, Abhd4,
Rnf138rt1, Kri1, Selenos, Pcyox1, Atp8a1, Zc3h12b, Prodh, H6pd, Pdpk1, Tubb6, Prkcz, 4930503L19Rik, Prpsap2, Fer, Tbc1d5, Arhgef6, Rbfox2, Larp4b, Arhgap21, Tnfrsf19, Gpcpd1, Syngr3, Chrna4, Anks3, Rarb,
Srm, Sacs, Bcat2, Zdhhc15, Tyro3, Eif6, Nek7, Tox, Dgke, Rcan2, Atf7ip, Cep85l, Rab5a, Tomm40, Tcf4, Dmrt1, Ccdc127, Myo9a, Tnik, Dnaaf9, Susd3, Anapc16, Slc12a4, Tmem52, Bphl,
Stk39, Hdac9, Mpped2, Tiam2, Utp14a, Mylk, Cks1b, Slc44a2, Khk, Fgfrl1, Rita1, Sh3yl1, Prokr2, Serpinb6c, Trank1, Ces1h, Ctag2l1, Ttc33, Dpysl3, Garnl3, Rgs11, Utp14b, Cacna1c, Tspan4, Septin10,
Plcl1, Kat6b, Klf7, Unkl, Sel1l2, Etv6, Palld, Med16, Agl, Fbxl16, Pou2f3, Rnf224, Hmg20b, Serpinb6e, Heph, Gab1, Cyp51, Anks1b, Samd11, Setbp1, Mapre2, Usp20, Zbtb49, Tmod2, Spsb1,
Zfp90, Traf5, Ankrd12, Prkcb, Runx3, Itga4, Sirt5, Iqgap1, Gadd45b, Magi3, Ctbp1, Carm1, Mfsd1, Tbc1d20, Ptgdr, Fat4, Ano1, Rusc1, Baiap2l1, Fam167a, Hexd, Bckdk, Prss27, Bbs9, 9930012K11Rik,
Mug1, Slfn1, Sh3bgrl, Ppm1n, Gulp1, Nrp1, Agtrap, Kcnt2, Izumo4, Idh1, Ces1b, Nid2, Fanca, Mfsd12, Mrpl19, Cap1, Ccdc136, Jakmip1, Actr5, Jazf1, Dnajc9, Ctsd, Atp7b, Arid1b, 1810010H24Rik,
Bicral, Cryz, Dusp5, Ccnl2, Ets1, Psip1, Tmem120a, Dnajc1, Cacna1h, Tnrc6c, Lpcat1, Hapstr1, Radil, Ccdc88a, Ptprd, Lamb2, Apbb2, Pfkp, Trpv3, Rasal1, Sirt6, Hip1, Dkc1, Vgll4, Kit,
Chsy1, Slc17a7, Prss33, Nr3c2, Klhl23, Lmf1, Pxdn, B4gat1, Zfy1, Osbpl8, Rfx3, Helz2, Bicc1, Tmem44, Sowahc, Mapk8, Chp2, Ablim2, Nfya, Aspn, Fam110a, Eya3, Zfp9, Smarca2, Cc2d2a,
Stap2, Txlnb, Cd82, Spag7, Psmg2, Cnnm2, Ppm1k, Axin1, Znrf2, Mtpap, Naalad2, Cacna2d1, Nmt2, Niban3, Odc1, Txndc16, Col5a2, Kif3a, Zfp558, Nme3, Pabpc5, Slc25a5, Sik1, Dalrd3, Magee2,
Brd10, Magee1, Serpinb6a, Zfp704, Adat3, Zbtb38, Chic1, Ldoc1, Reep1, Jhy, Cars2, Tmem65, Gprin3, Ccdc90b, Slc8b1, Ankrd29, Atg4d, Gdi2, Tbc1d2, Ift81, Adm, Cep68, Bltp1, Trib2, Atp8b2,
Foxn3, Kat2b, Abcc9, Slc68a1, Ddx54, Ids, Ahnak, Tesk1, Mageb1, Mapk15, Zfp449, Spns2, Cdc34b, Hcn2, Pla2r1, Por, Kcnj3, Ric8b, Kcnab1, Plekha2, Jarid2, Mpdz, Map1a, Pcgf3, Hycc1,
Ecm2, Sppl2b, Fign, Mllt1, Adam22, Atp2a3, Acap3, Cd164l2, Pla2g2a, Ice1, Irs1, Catsperh, Slfn2, Cd151, Sec14l5, Odad1, Akt1, Plekhg5, Smtnl2, Stxbp2, Kremen2, Entpd1, Ptpn4, Mex3d, Tfe3,
Dock5, Ankrd31, Nme6, Tprg1l, Dip2c, Klhl33, Irf7, Mug2, Rgs7bp, Ltbp1, Zfp236, Dtd1, Ube2i, Eif5a2, Chd4, Lhfpl4, Grhl1, Rundc3b, Stx2, Fars2, Rad21l, Katnal1, Fhad1, Gfy, Fbxl22,
Kcna2, Cdhr2, Hacd4, Ctnnbip1, Synj1, Dock10, Mthfs, Cers4, Septin6, Cep72, Adgrl2, Utrn, Dtna, Atm, Zfp385b, Kmt2a, Rock1, Sgcb, Eif3j1, Pold1, Sbno2, Megf6, Dynlrb1, Fbxo22, Cercam,
Slfn3, Pex10, Klf8, Stxbp4, Fam107b, Mdfic, Camkk1, Ar, Tead1, Azin2, Dot1l, Baiap3, Phrf1, Ggt5, Bub1b, Golim4, Chd6, Ube2s, Frmpd4, Iffo1, Hnmt, Elob, Rap2a, Gpr162, Itpr1,
Ank2, Trim3, Bet1l, Rab17, Pde4dip, Mnt, Doc2b, Cdyl, Carhsp1, Zfp316, Arhgef10, Cntn1, Gpx4, Pcbd2, Htt, Runx1t1, Dst, Ocel1, Micu3, Spmip10, Ctag2l2, 9430015G10Rik, Stmn1, Rnf38, Eci3,
Hlf, Atp6v1c2, Chac1, Prkab2, Tardbp, Ankrd50, Pgr, Ptpn2, Mpp7, Sh2d3c, Slc66a3, Csrnp3, Fscn1, Bckdhb, Dennd5b, Cep290, Spata13, Tnfrsf12a, Dact3, Fam13b, Dmd, Abhd17a, Cnksr2, Ldlrad4, Atrx,
Lrsam1, Dgkq, Dixdc1, Mettl2, Pkia, Sanbr, Lbh, Peli3, Afap1, Suco, Atp10d, Ttc28, Tspan9, Tom1, Micall2, Tnfrsf1b, Pde5a, Clcnkb, Wdr17, Hras, Ankrd44, Nova2, Bpifb1, Zc2hc1a, Ski,
Tead4, Bcl2l12, Cav1, Kctd5, Cdk14, Npr2, Khdrbs1, Fgfr3, Vapa, Bcl2, Usp14, Mcrip2, Irf4, Tbc1d14, Prkacb, Arfip2, Jam2, Phlda2, Ctdsp1, Dock11, Zfand2b, Dkkl1, Tmem129, Chid1, Esr1,
Tmem102, Cdhr3, Ctag2, Tmem41b, Ralgapa1, Arl10, Pgap6, Pten, Maml2, Mtmr2, Glce, Afg3l2, Olfm1, Agpat3, Lsm3, Slc6a3, Fat3, Tmem263, Ap3d1, Ccser2, Mbnl1, Rnf146, Zbtb44, Txndc11, Pknox1,
Pwp2, Klc3, Pln, Wbp4, Zfp382, Msrb3, Mef2d, Pdzd4, Rsf1, Nlrp1a, Zbtb35, Lmo3, Tmcc1, B4galnt1, Lgals2, Armh4, Fry, Iah1, Dennd3, Sc5d, Mcrs1, Stom, Tmed1, Itga8, Snrpn,
Nek9, Zfp280d, Hook2, Cilp2, Clcn4, Hmox2, Bbx, Lama1, Gaa, Zcchc12, Urb1, Zdhhc17, Ajm1, Marveld1, Hcn3, Fam171b, Psmg4, Rtn2, Wdr1, Sgce, Zfp438, Or4d1, Aldoc, Papln, Camk2g,
Oard1, Uhrf1, Ebna1bp2, Pltp, Cntnap4, Mrps26, Rab11fip1, Zcchc18, Rab30, Hpcal1, C2cd5, Rhog, Cd46, Atxn1, Ppp4r1, Sema5a, Tnfaip8l1, Apoo, Ccdc107, Mbtps1, Rai2, Slfn4, Lca5, Rfx2, Hspb9,
Cntln, Rnh1, Cnrip1, Arl4a, Vps13c, Serpinb6b, Zeb1, Kcnq1, Gabarapl1, Serpinb6d, Cep97, Ssbp2, Rbfox1, Efemp2, Fam20b, Mpg, Sgcd, Dab1, Pcmtd1, Mpnd, Scai, Letm1, Itsn1, Golga5, Caskin1,
Clip3, Ppp3cb, Aamp, Mettl26, Ranbp3l, Lpin1, Klf11, Casp8ap2, Cdkl5, Extl2, Sema3c, Dock6, Pkd2, Nek1, Pcdh7, 2900026A02Rik, Adamts10, Clcnka, Oca2, Far2, Snn, Irx4, Rabgap1l, Rrp8, Gpr153,
Armc2, Rab23, Ilk, Trim36, Strn, Prkar1b, Rab9b
